# Malignant Fibrous Histiocytoma

Organism: Homo sapiens
Source: DisGeNET, all sources
Class: Neoplastic Process

Score 0.1 to 0.3 (3):
- MDM2 (MDM2 proto-oncogene)
- TP53 (tumor protein p53)
- RECQL4 (RecQ like helicase 4)

Score below 0.1, mostly text-mined (147):
- CDKN2A (cyclin dependent kinase inhibitor 2A)
- MKI67 (marker of proliferation Ki-67)
- EGFR (epidermal growth factor receptor)
- MIB1 (MIB E3 ubiquitin protein ligase 1)
- CDK4 (cyclin dependent kinase 4)
- DDIT3 (DNA damage inducible transcript 3)
- HRAS (HRas proto-oncogene, GTPase)
- MSH2 (mutS homolog 2)
- PDGFRA (platelet derived growth factor receptor alpha)
- ABCB1 (ATP binding cassette subfamily B member 1)
- PTGS2 (prostaglandin-endoperoxide synthase 2)
- MFHAS1 (multifunctional ROCO family signaling regulator 1)
- TBC1D9 (TBC1 domain family member 9)
- CTNNB1 (catenin beta 1)
- FUS (FUS DNA/RNA binding protein)
- IGF1R (insulin like growth factor 1 receptor)
- NOS2 (nitric oxide synthase 2)
- PIK3CA (phosphatidylinositol-4,5-bisphosphate 3-kinase catalytic subunit alpha)
- RB1 (RB transcriptional corepressor 1)
- EZR (ezrin)
- YAP1 (Yes1 associated transcriptional regulator)
- CD274 (CD274 molecule)
- PRDM10 (PR/SET domain 10)
- SERPINA3 (serpin family A member 3)
- ACTB (actin beta)
- ACVRL1 (activin A receptor like type 1)
- AKT1 (AKT serine/threonine kinase 1)
- AMPD2 (adenosine monophosphate deaminase 2)
- AR (androgen receptor)
- AREG (amphiregulin)
- BTC (betacellulin)
- CASP8 (caspase 8)
- CASQ2 (calsequestrin 2)
- CD6 (CD6 molecule)
- CD74 (CD74 molecule)
- COL1A1 (collagen type I alpha 1 chain)
- CRK (CRK proto-oncogene, adaptor protein)
- MAPK14 (mitogen-activated protein kinase 14)
- CSF1 (colony stimulating factor 1)
- CCN2 (cellular communication network factor 2)
- CTLA4 (cytotoxic T-lymphocyte associated protein 4)
- CXADR (CXADR cell adhesion molecule)
- DES (desmin)
- HBEGF (heparin binding EGF like growth factor)
- EGF (epidermal growth factor)
- EPAS1 (endothelial PAS domain protein 1)
- EREG (epiregulin)
- EWSR1 (EWS RNA binding protein 1)
- FDPS (farnesyl diphosphate synthase)
- FES (FES proto-oncogene, tyrosine kinase)
- FGFR3 (fibroblast growth factor receptor 3)
- FOXC2 (forkhead box C2)
- MTOR (mechanistic target of rapamycin kinase)
- HCCS (holocytochrome c synthase)
- HIF1A (hypoxia inducible factor 1 subunit alpha)
- HLA-A (major histocompatibility complex, class I, A)
- HMBS (hydroxymethylbilane synthase)
- HSPB1 (heat shock protein family B (small) member 1)
- HSPB2 (heat shock protein family B (small) member 2)
- HTC2 (hypertrichosis 2 (generalized, congenital))
- IDH1 (isocitrate dehydrogenase (NADP(+)) 1)
- IDH2 (isocitrate dehydrogenase (NADP(+)) 2)
- IGF2 (insulin like growth factor 2)
- IL1A (interleukin 1 alpha)
- IL1B (interleukin 1 beta)
- IL1R1 (interleukin 1 receptor type 1)
- KRAS (KRas proto-oncogene, GTPase)
- LMNA (lamin A/C)
- LYZ (lysozyme)
- MAGEA3 (MAGE family member A3)
- MCM2 (minichromosome maintenance complex component 2)
- MAP3K5 (mitogen-activated protein kinase kinase kinase 5)
- MET (MET proto-oncogene, receptor tyrosine kinase)
- MITF (melanocyte inducing transcription factor)
- MLH1 (mutL homolog 1)
- MME (membrane metalloendopeptidase)
- ABCC1 (ATP binding cassette subfamily C member 1 (ABCC1 blood group))
- NOS1 (nitric oxide synthase 1)
- NRAS (NRAS proto-oncogene, GTPase)
- NTSR1 (neurotensin receptor 1)
- SERPINE1 (serpin family E member 1)
- PDCD1 (programmed cell death 1)
- PDGFB (platelet derived growth factor subunit B)
- PIK3CB (phosphatidylinositol-4,5-bisphosphate 3-kinase catalytic subunit beta)
- PIK3CD (phosphatidylinositol-4,5-bisphosphate 3-kinase catalytic subunit delta)
- PIK3CG (phosphatidylinositol-4,5-bisphosphate 3-kinase catalytic subunit gamma)
- PLAU (plasminogen activator, urokinase)
- POU5F1 (POU class 5 homeobox 1)
- PRKCD (protein kinase C delta)
- MAPK1 (mitogen-activated protein kinase 1)
- MAP2K1 (mitogen-activated protein kinase kinase 1)
- PTCH1 (patched 1)
- PTEN (phosphatase and tensin homolog)
- S100A9 (S100 calcium binding protein A9)
- TSPAN31 (tetraspanin 31)
- CCL2 (C-C motif chemokine ligand 2)
- SLPI (secretory leukocyte peptidase inhibitor)
- SRC (SRC proto-oncogene, non-receptor tyrosine kinase)
- STAT1 (signal transducer and activator of transcription 1)
- STAT3 (signal transducer and activator of transcription 3)
- TNF (tumor necrosis factor)
- WRN (WRN RecQ like helicase)
- WT1 (WT1 transcription factor)
- SLMAP (sarcolemma associated protein)
- AIMP2 (aminoacyl tRNA synthetase complex interacting multifunctional protein 2)
- FOSL1 (FOS like 1, AP-1 transcription factor subunit)
- COIL (coilin)
- TNFRSF6B (TNF receptor superfamily member 6b)
- HSPB3 (heat shock protein family B (small) member 3)
- CD163 (CD163 molecule)
- GRAP2 (GRB2 related adaptor protein 2)
- NCOR1 (nuclear receptor corepressor 1)
- KEAP1 (kelch like ECH associated protein 1)
- CDK2AP2 (cyclin dependent kinase 2 associated protein 2)
- CITED2 (Cbp/p300 interacting transactivator with ED-rich tail 2)
- AHSA1 (activator of HSP90 ATPase activity 1)
- FRS2 (fibroblast growth factor receptor substrate 2)
- PPARGC1A (PPARG coactivator 1 alpha)
- SUB1 (SUB1 regulator of transcription)
- RPP14 (ribonuclease P/MRP subunit p14)
- RASSF1 (Ras association domain family member 1)
- DKK1 (dickkopf Wnt signaling pathway inhibitor 1)
- RNF19A (ring finger protein 19A, RBR E3 ubiquitin protein ligase)
- WWTR1 (WW domain containing transcription regulator 1)
- POLDIP2 (DNA polymerase delta interacting protein 2)
- FOXP1 (forkhead box P1)
- LAMTOR2 (late endosomal/lysosomal adaptor, MAPK and MTOR activator 2)
- SF3B6 (splicing factor 3b subunit 6)
- UBASH3A (ubiquitin associated and SH3 domain containing A)
- NANS (N-acetylneuraminate synthase)
- HEATR3 (HEAT repeat containing 3)
- WDR48 (WD repeat domain 48)
- PRUNE1 (prune exopolyphosphatase 1)
- PRM3 (protamine 3)
- CREB3L2 (cAMP responsive element binding protein 3 like 2)
- TRIM63 (tripartite motif containing 63)
- MYOCD (myocardin)
- FBXO32 (F-box protein 32)
- MACROD2 (mono-ADP ribosylhydrolase 2)
- GKN2 (gastrokine 2)
- NUTM1 (NUT midline carcinoma family member 1)
- MIR152 (microRNA 152)
- MIR320A (microRNA 320a)
- POU5F1P3 (POU class 5 homeobox 1 pseudogene 3)
- POU5F1P4 (POU class 5 homeobox 1 pseudogene 4)
- H3P8 (H3 histone pseudogene 8)
- H3P10 (H3 histone pseudogene 10)

UMLS: C0334463
